# Cln8

Organism: Mus musculus
Source: miEAA, NPInter mature

microRNAs (5):
- mmu-miR-23a-3p
- mmu-miR-23b-3p
- mmu-miR-3099-3p
- mmu-miR-350-3p
- mmu-miR-466l-3p
